Organism: Homo sapiens
Source: CellMarker 2.0
Tissue: Breast
Condition: Triple-negative breast cancer

Marker genes (1):
- NOS2 (nitric oxide synthase 2): experiment (PMID 32285442)

Cell type: M1 macrophage, Breast, Triple-negative breast cancer
Cell Ontology: CL:0000863
Papers: Development and validation of a stromal immune phenotype classifier for predicting immune activity and prognosis in triple-negative breast cancer. International journal of cancer 2020 (PMID 32285442)
